transverse myelitis
Xenopus tropicalis, Alliance of Genome Resources disease annotations

A myelitis that is characterized by a band-like sensation across the trunk of the body, with sensory changes below.

Identifier: DOID:0080743
Synonyms: acute transverse myelitis; Demyelinative Myelitis; Necrotizing Myelitis; Paraneoplastic Myelitis; Postinfectious Myelitis; Postvaccinal Myelitis
Parent terms: is a myelitis; is a Nervous System Paraneoplastic Syndromes; is a Demyelinating Autoimmune Diseases, CNS
Child terms with annotated genes: neuromyelitis optica (17)
Evidence codes: IEA electronic annotation

Associated genes (3):
- aqp4 (aquaporin 4): implicated via orthology, IEA based on AQP4 (Hsa)
- il6 (interleukin 6): marker via orthology, IEA based on IL6 (Hsa)
- LOC100487834 (aquaporin-4): implicated via orthology, IEA based on AQP4 (Hsa)

Further genes annotated to more specific terms (14):
- btnl8 (butyrophilin like 8)
- cd59 (CD59 molecule (CD59 blood group))
- LOC100494223 (protein S100-B)
- LOC100496169 (selection and upkeep of intraepithelial T-cells protein 6)
- LOC100496876 (selection and upkeep of intraepithelial T-cells protein 2)
- LOC108644855 (butyrophilin-like protein 2)
- LOC116406483 (butyrophilin subfamily 3 member A2-like)
- LOC116406665 (selection and upkeep of intraepithelial T-cells protein 2-like)
- LOC116406856 (myelin-oligodendrocyte glycoprotein-like)
- mhc2-dab (major histocompatibility complex, class II, DA beta)
- mmp9.2 (matrix metallopeptidase 9 gene 2)
- nefh (neurofilament heavy chain)
- nefl (neurofilament light chain)
- XB5763442 (provisional ortholog of chitinase acidic)
